TTK
Homo sapiens, Harmonizome dataset KEA Substrates of Kinases

TTK protein kinase. This gene encodes a dual specificity protein kinase with the ability to phosphorylate tyrosine, serine and threonine. Associated with cell proliferation, this protein is essential for chromosome alignment at the centromere during mitosis and is required for centrosome duplication. It has been found to be a critical mitotic checkpoint protein for accurate segregation of chromosomes during mitosis. Tumorigenesis may occur when this protein fails to degrade and produces excess centrosomes resulting in aberrant mitotic spindles. Alternative splicing results in multiple transcript variants. [provided by RefSeq, Nov 2009] (NCBI Entrez Gene Database, 7272)

Link: http://www.ncbi.nlm.nih.gov/gene/7272
Set type: kinase
Association: substrate-kinase associations from low-throughput or high-throughput phosphoproteomics data
Measurement: association by data aggregation

Genes (9):
BUB1B, TTK, BLM, CDS1, CDCA8, HSPA9, TP53, CHEK2, ABL1
